Organism: Homo sapiens
Source: ChEA3 tissue library, brain
Content: genes co-expressed with the factor in samples of this tissue

Co-expressed genes (300):
CTB-60B18.6, BCAS2P3, CGB3, CTB-60B18.10, RP11-193F5.4, CGB1, NRK, SETP16, LHB, SNX18P27, CEACAMP9, PRG3, CH17-333M13.1, SDCBPP1, ING3, RP11-300I6.5, RP11-56P9.6, IL33, C1GALT1P2, COX15, USP37, HLA-DRB6, ADGRG4, ZNF564, RP11-561N12.6,
SERPINC1, RP11-1267H10.3, GLIS3, SLC25A3P2, NHSL1, TOR1AIP2, CCL28, ANKRD10, LY9, COQ10BP2, ARID5B, EFHC1, ARF6, DYNC2H1, POGLUT1, MORF4L1, PAN3, PSAT1P1, BBOX1, POLR2J3, LINC02898, PSG10P, RLN1, ZNF774, MPHOSPH9,
CH17-248H7.3, RP11-163G10.2, CYP4F11, IKZF3, MTPAP, SLX4IP, ZIC2, KIR3DX1, ERO1A, CCNG1P1, PMS2P4, CDH6, EIF4E, LRRC74B, CCDC30, MMS22L, REST, SNRPGP10, DAB2, RP11-95I19.2, RP11-155G14.5, HSPD1P15, PAFAH1B2, SIKE1, RP11-229P13.2,
RP11-815N9.2, USPL1, RP11-286N22.8, GADL1, TLCD2, CASP8, AC004980.10, ABCA13, ZNF264, TMEM33, TMEM41B, ZNF286A, OLA1P3, CASP2, DPYSL2, RDH16, RP11-307A17.2, THUMPD1, FAM76A, LSM12, MAP7D3, ANKRD20A19P, MAPK1IP1L, CALM2, FYB2,
RP11-153M7.3, ZNF426, C1orf56, HSD17B2, SSR1, G6PC1, CAPZA1, RIN2, SRPRB, DCDC1, GGNBP1, MTCO2P19, TMPRSS13, LL0XNC01-116E7.5, PPP5D1P, POTEC, ANKLE1, AKAP13, MOB3A, SAR1A, NANOG, MICB, TREML2, AC008072.1, RBM19,
TNFRSF9, CSNK1A1, TCF23, NOS2P3, TECRL, ADH4, RRM1, AL365202.1, MIR1915HG, CCN5, HSPE1-MOB4, MDM4, ZNF562, C5AR2, RP5-1000K24.2, HTRA4, RBM4, CA5A, CNOT9, TRIM72, DCAF4L1, HTN1, ZNF567, POTEH, RP4-635E18.9,
ZNF284, TRA2A, SLC22A25, EFCAB3, AC108059.2, SLC38A9, ACTL6A, CUL4B, SPN, ACSM2B, USP53, PPP6R3, TCAF2, KLRD1, TOB1, RP11-290L7.5, FAM111A, SRSF6, PSMA3, TRIM73, PWP1, TMEM236, WDR59, ZFX, C16orf95,
THRAP3, TRAPPC3L, C18orf54, ZC3H12D, CHP1, SRGAP2B, BROX, TMPRSS4, TPM3P6, WEE1, DCLRE1C, DUSP11, PTEN, DLEU1, NIP7P3, NUP107, CPSF2, CPN2, OPRM1, KCNA7, SLFN12L, EPPIN, SPATA6L, MRPL20P1, NOL12,
CATIP, PSMD11, KCNK6, SLC26A8, ETNK1, CFAP97D1, LDHB, NPAP1, MALT1, MYOM3, BARD1, CCDC150, CA5B, HELB, ZDHHC15, DYNAP, CTD-2554C21.2, TGFBR1, RNF125, CYSLTR2, PARP15, TASL, C6orf62, LDHAL6CP, HMGXB4,
ZNF8, CNKSR3, SUGT1, LILRA2, IQANK1, FUT2, CTCFL, SHISAL2A, PPP1CB, PAICS, RP11-749H20.3, C2orf68, DOP1B, FAM227A, GIPR, DRICH1, MCOLN2, ARHGAP15, ZC3H11D, NPIPA7, SLC5A5, PCLAF, GLYATL1, RP11-16E23.4, RP11-515E23.1,
TMEM150B, ALG11, MOSPD2, ZNF665, CYP8B1, TMEM209, SLC30A7, LINC03042, NUDT19, CBX5, ARMCX5, YTHDF2, STAG3L3, SLC35F1, TGIF1, NCMAP, ZC3HAV1L, CYP4F8, NMNAT1, CNOT2, ZC3H7A, CDV3, RP11-443F16.1, NIBAN3, MIER1,
MLANA, SOX4, PTBP2, SLC35F2, GLYATL1P2, ZC3HAV1, ANP32E, GS1-124K5.2, GCSAML, AEBP2, MCOLN3, FNIP1, ACSM2A, EIF2S1, ZNF85, EYA3, CYP17A1, RSPRY1, LCLAT1, RP11-82O19.2, SLC5A1, XRRA1, RP11-386I23.1, WTAP, ENAH

Transcription factor: ZSCAN22 (zinc finger and SCAN domain containing 22)
